# positive regulation of proteasomal ubiquitin-dependent protein catabolic process (GO:0032436)

Organism: Rattus norvegicus
Source: miEAA, GO Annotations indirect mature

microRNAs (3):
- rno-miR-1-3p
- rno-miR-21-5p
- rno-miR-30a-5p
